Set: Variola virus Ser/Thr kinase (gene: C14L)
Species: Homo sapiens
Database: Enrichr library Virus-Host PPI P-HIPSTer 2020
Set type: human proteins that interact, or are predicted to interact, with a virus or viral protein
Resource: http://phipster.org/

Genes (429):
STKLD1, NEK10, HSPA4, SHANK3, COBL, PRKAA2, MAP3K10, TESK2, PRKCZ, ANKRD34B, CDK5R2, MARK2, CCNA1, PFAS, ANKAR, ESPNL, IRS1, MAPK6, PRKCQ, CAB39, CCNP, PKN3, STK32B, MYH9, RET,
STK24, EPS15, YWHAG, PKM, RPS6KC1, SGK3, KANK4, CHEK1, NFKB2, PIM3, ANKRD36B, DIPK1A, AAK1, ANKRD31, ABL1, HIPK3, YWHAB, CAMK2B, ILK, PIK3R4, STAT3, NPR1, FYN, GSK3B, PRKY,
CCNYL2, FEM1A, TYK2, BRAF, UBC, HIPK4, LRRK1, TNK1, CSK, ANKDD1B, CDK10, STAT1, CDK11B, VCP, UBD, AKT1, ANKRD36, CAMK2D, CHUK, PPP1R16A, ANKRD28, TANC2, CCNG1, PASK, MARK3,
EPHA2, LIMK1, CAMK1D, PRKX, B2M, MAPK3, TRPC5, EPHB2, PAK4, TSSK2, TSSK6, ANKRD66, ANKIB1, ANKDD1A, ARAF, EPHA10, DCLK2, NEK4, ITGA4, TNNI3K, NUAK1, PKDCC, LATS2, MAPK14, DCLK1,
MARK4, MAST4, ASB10, FGFR2, CSNK1A1, NDUFA9, DIPK1B, UIMC1, CIT, PLK3, CSNK1A1L, STK4, PPP1R12C, MAST1, TGFBR1, RUNX1T1, GABPB2, STK32A, CCNYL3, PTK6, RNASEL, PDPK1, PLK1, PLA2G6, PIM1,
STK25, STK3, ITK, LATS1, PTK2, POTED, GAB2, PRKCB, YWHAQ, NIM1K, SBK3, LRRK2, PNCK, CDKL1, NOTCH4, MACF1, ASB16, CAMK2A, TP53, PAK1, GRK4, HCK, ANKEF1, BTK, BARD1,
ANKRD65, SFN, LILRB1, NEK7, CCNB1, TEC, ASB9, TRIB2, NEK5, DYRK1A, ABL2, BLK, IRAK1, NPM1, EPHA7, MAP3K19, MAP4K2, CCNC, CDKN2A, RPS6KA1, ANKLE1, ANKRD34A, SQSTM1, SRPK1, PRKACA,
ESPN, ROCK1, ASB12, CDK11A, ALK, CDK5, CAMKK1, YWHAH, ANKS3, STK33, PPP1R27, ANKS6, CSNK2A2, CAB39L, RPS6KL1, FGR, ANKK1, ERBB2, NFKBIA, NEK3, A8MYG8, RB1, TSSK3, RSKR, CCNYL1,
PRKCG, CSNK2A1, MAP3K4, PRKAB2, ESR1, CAMTA2, NEK9, RPS6KA3, PDPK2P, CDK9, ULK2, STK26, RAD23B, ULK1, EP300, NUAK2, CSNK1G3, TARS1, DAPK2, CDKL4, MAPKAPK3, CSNK2A3, PRKCI, CSNK1G2, PHKG2,
CDK5R1, MKNK1, CCNE1, NEK8, PPP1R12A, FN1, MAK, PRKAR2A, CDK1, TUBA1A, MAP2K7, ANKS4B, PSKH1, POTEB2, EIF2AK2, YWHAE, DAPK1, ASB4, IBTK, MAP3K7, CDKL5, ANKRD18B, EZR, IRS2, ERN2,
EGFR, BRCA1, GRB2, CDKL2, BRSK1, STK40, ANKRD20A3P, ANKRD29, BCR, APP, NOTCH1, AURKA, NUDT12, GSK3A, IRS4, EPHA5, MAP3K8, LMTK3, PRKD1, SIK3, EPHA3, RPS6KB1, NRBP2, MAP4K5, SBK1,
ASB18, CSNK1G1, TRPA1, H2BC21, HDAC1, ANKRD61, CDK4, PRKCA, PSKH2, ASAP1, ANKRD49, CCNA2, TRIB3, AGAP1, ANKRD24, CCNY, PTPN1, ASB15, LCK, CDK2, CUL1, HGS, CD8A, SCYL1, PRKAA1,
KSR1, ANKRD10, MAP3K1, CCND1, ANKRD27, INVS, ANKRD35, ATM, PRKD3, CAMK1, SCYL3, MUSK, MINK1, MAPK4, STRADB, SUMO1, NEK6, ASB7, MAP3K2, YWHAZ, COQ8A, TUBB4B, EPHB1, RAF1, CSF1R,
ANKRD33B, EPHA4, JAK1, ACVR1C, DYRK1B, SRC, MAPKAPK5, PRKAB1, SRMS, OXSR1, PLS3, Q5T2P9, TEX14, MAP4K1, ERBB3, GRK1, SUMO2, ASB6, ANKRD20A2P, NFKB1, GIT2, GTF2B, ANKRD55, JAK2, LYN,
EPHA6, SYK, STK11, MAP3K3, GRAPL, SBK2, PKN1, EHMT2, OSBPL1A, PSMD4, GRK5, SH2B2, ASB11, ANKRD36C, ACVR2B, ASB14, STK32C, PAK2, PRKCD, CAMKV, MAPK1, FANK1, CCNG2, ULK4, TESK1,
CSNK1E, CABLES1, EPHA8, ASZ1, ANKRD20A8P, TTBK1, RPS6KA4, MYLK3, VCAM1, ANKRD37, AXL, HACE1, STK16, SCYL2, CCND3, RIPK2, PDIK1L, MAP3K11, A8MQB9, USH1G, NRK, ITPR3, BMX, DAPK3, IRAK4,
FGFR1, PLK4, ELAVL1, RPA3, GRK2, PPP1R12B, ANKRD50, ANKRD13C, TBCK, GABPB1, KDR, CSNK1D, WEE2, ADCK5, PDGFRA, MSN, WNK3, ZDHHC13, MAPKAPK2, JAK3, SLF1, CCNT1, PRKACB, STK31, HSP90AA1,
ASB8, BAG3, AURKC, MYLK4
